Relations of Homo sapiens PHLPP1 in curated interaction databases, through Pathway Commons

PHLPP1 interacts with ABCF1 (BioGRID) [PMID 33397691]; ABCF2 (BioGRID) [PMID 33397691]; ACLY (BioGRID) [PMID 33397691]; AGTPBP1 (IntAct/BioGRID) [PMID 27880917]; AHNAK (BioGRID) [PMID 33397691]; AHNAK2 (BioGRID) [PMID 33397691]; AIP (IntAct/BioGRID) [PMID 27880917]; AKT1 (BIND/BioGRID) [PMID 15808505, 20605778, 27097374]; ANKRD17 (BioGRID) [PMID 33397691]; ANLN (BioGRID) [PMID 33397691]; AP3D1 (BioGRID) [PMID 33397691]; APC (BioGRID) [PMID 33397691]; ARFGAP1 (BioGRID) [PMID 33397691]; ASPM (BioGRID) [PMID 33397691]; ATG2B (BioGRID) [PMID 33397691]; ATP1A1 (BioGRID) [PMID 33397691]; ATXN2L (BioGRID) [PMID 33397691]; BAG2 (IntAct/BioGRID) [PMID 27880917]; BASP1 (BioGRID) [PMID 33397691]; BRAP (IntAct/BioGRID) [PMID 25820252]; BTRC (BioGRID) [PMID 19797085, 23440515]; BUB1B (BioGRID) [PMID 33397691]; BUD23 (BioGRID) [PMID 22939629]; CACYBP (BioGRID) [PMID 33397691]; CBARP (BioGRID) [PMID 33397691].
PHLPP1 interacts with CCDC88A (BioGRID) [PMID 33397691]; CCT4 (BioGRID) [PMID 33397691]; CCT8 (BioGRID) [PMID 33397691]; CD2AP (BioGRID) [PMID 33397691]; CDC37 (BioGRID) [PMID 33397691]; CDCA2 (BioGRID) [PMID 33397691]; CDH1 (IntAct) [PMID 21701506]; CDK6 (BioGRID) [PMID 33397691]; CENPF (BioGRID) [PMID 33397691]; CEP170 (BioGRID) [PMID 33397691]; CHD3 (BioGRID) [PMID 33397691]; CIP2A (BioGRID) [PMID 33397691]; CKAP5 (BioGRID) [PMID 33397691]; CLINT1 (BioGRID) [PMID 33397691]; CLTC (BioGRID) [PMID 33397691]; CNN2 (BioGRID) [PMID 33397691]; COA1 (BioGRID) [PMID 24145035]; COPB1 (BioGRID) [PMID 33397691]; COPG2 (BioGRID) [PMID 33397691]; CORO1B (BioGRID) [PMID 33397691]; CORO1C (BioGRID) [PMID 33397691]; COTL1 (BioGRID) [PMID 33397691]; CPSF6 (BioGRID) [PMID 33397691]; CRK (BioGRID) [PMID 33397691]; CSDE1 (BioGRID) [PMID 33397691].
PHLPP1 interacts with CSNK1A1 (BioGRID) [PMID 19797085]; CSTPP1 (BioGRID) [PMID 33397691]; CTNND1 (BioGRID) [PMID 33397691]; CTPS1 (BioGRID) [PMID 33397691]; CTTN (BioGRID) [PMID 33397691]; DDX3X (BioGRID) [PMID 33397691]; DDX42 (BioGRID) [PMID 33397691]; DENND4C (BioGRID) [PMID 33397691]; DEPDC1B (BioGRID) [PMID 33397691]; DIAPH3 (BioGRID) [PMID 33397691]; DIDO1 (BioGRID) [PMID 33397691]; DLG1 (BioGRID) [PMID 33397691]; DLG5 (BioGRID) [PMID 33397691]; DLGAP5 (BioGRID) [PMID 33397691]; DMWD (IntAct/BioGRID) [PMID 19615732]; DSG2 (BioGRID) [PMID 33397691]; DSP (BioGRID) [PMID 33397691]; DVL1 (BioGRID) [PMID 33397691]; DVL2 (BioGRID) [PMID 33397691]; DVL3 (BioGRID) [PMID 33397691]; DYNC1H1 (BioGRID) [PMID 33397691]; ECD (BioGRID) [PMID 33397691]; EEF1D (BioGRID) [PMID 33397691]; EFHD2 (BioGRID) [PMID 33397691]; EFNB1 (BioGRID) [PMID 33961781].
PHLPP1 interacts with EFNB2 (IntAct/BioGRID) [PMID 26186194, 28514442, 33961781]; EFR3A (BioGRID) [PMID 33397691]; EGFR (BioGRID) [PMID 33397691]; EIF2S1 (BioGRID) [PMID 33397691]; EIF2S3 (BioGRID) [PMID 33397691]; EIF4B (BioGRID) [PMID 33397691]; EIF4ENIF1 (BioGRID) [PMID 33397691]; EIF4G1 (BioGRID) [PMID 33397691]; EIF4G2 (BioGRID) [PMID 33397691]; EIF5 (BioGRID) [PMID 33397691]; EIF5B (BioGRID) [PMID 33397691]; ELAVL1 (BioGRID) [PMID 19322201]; ELP4 (BioGRID) [PMID 33397691]; EPB41 (BioGRID) [PMID 33397691]; EPB41L2 (BioGRID) [PMID 33397691]; EPHA2 (BioGRID) [PMID 33397691]; EPPK1 (BioGRID) [PMID 33397691]; EPRS1 (BioGRID) [PMID 33397691]; EPS15L1 (BioGRID) [PMID 33397691]; ESYT1 (BioGRID) [PMID 33397691]; FAM91A1 (BioGRID) [PMID 33397691]; FANCI (BioGRID) [PMID 27097374]; FASN (BioGRID) [PMID 33397691]; FBXO22 (BioGRID) [PMID 34182063]; FERMT2 (BioGRID) [PMID 33397691].
PHLPP1 interacts with FKBP4 (IntAct/BioGRID) [PMID 27880917]; FKBP5 (IntAct/BioGRID) [PMID 19615732, 27880917, 28363942, 30734931]; FLNA (BioGRID) [PMID 33397691]; FLNB (BioGRID) [PMID 33397691]; GCN1 (BioGRID) [PMID 33397691]; GEMIN5 (BioGRID) [PMID 33397691]; GIGYF2 (BioGRID) [PMID 33397691]; GLMN (IntAct/BioGRID) [PMID 27880917]; GOLGA2 (BioGRID) [PMID 33397691]; GOLGA8O (BioGRID) [PMID 33397691]; GOLGB1 (BioGRID) [PMID 33397691]; GSK3B (BioGRID) [PMID 19797085]; GTF2I (BioGRID) [PMID 33397691]; GTSE1 (BioGRID) [PMID 33397691]; HAUS6 (BioGRID) [PMID 33397691]; HAVCR2 (IntAct/BioGRID) [PMID 28514442, 33961781]; HCFC1 (BioGRID) [PMID 33397691]; HDAC1 (IntAct/BioGRID) [PMID 26496610]; HDLBP (BioGRID) [PMID 33397691]; HEATR1 (BioGRID) [PMID 33397691]; HSPA1A (BioGRID) [PMID 33397691]; HSPA1B (BioGRID) [PMID 33397691]; HSPA7 (BioGRID) [PMID 33397691]; HSPA8 (BioGRID) [PMID 33397691]; HSPH1 (BioGRID) [PMID 33397691].
PHLPP1 interacts with IFIT5 (BioGRID) [PMID 33397691]; IPO7 (BioGRID) [PMID 33397691]; IRS4 (BioGRID) [PMID 24145035]; ITGB1 (IntAct/BioGRID) [PMID 30021884]; JMJD1C (BioGRID) [PMID 33397691]; JUP (BioGRID) [PMID 33397691]; KANK2 (BioGRID) [PMID 33397691]; KIDINS220 (BioGRID) [PMID 33397691]; KIF11 (BioGRID) [PMID 33397691]; KIF15 (BioGRID) [PMID 33397691]; KIF20A (BioGRID) [PMID 33397691]; KIF23 (BioGRID) [PMID 33397691]; KIF26B (BioGRID) [PMID 33397691]; KIF5B (BioGRID) [PMID 33397691]; KIFC1 (BioGRID) [PMID 33397691]; KNL1 (BioGRID) [PMID 33397691]; KRAS (BioGRID) [PMID 34079125]; KRI1 (BioGRID) [PMID 33397691]; KRT18 (BioGRID) [PMID 33397691]; KRT7 (BioGRID) [PMID 33397691]; KRT8 (BioGRID) [PMID 33397691]; LARP1 (BioGRID) [PMID 33397691]; LDHA (BioGRID) [PMID 33397691]; LIMA1 (BioGRID) [PMID 33397691]; LIMCH1 (BioGRID) [PMID 33397691].
PHLPP1 interacts with LMO7 (BioGRID) [PMID 33397691]; LUZP1 (BioGRID) [PMID 33397691]; MAP4 (BioGRID) [PMID 33397691]; MAP7 (BioGRID) [PMID 33397691]; MAP7D3 (BioGRID) [PMID 33397691]; MAPK8 (IntAct/BioGRID) [PMID 26496610]; MARK2 (IntAct/BioGRID) [PMID 19615732]; MCAM (BioGRID) [PMID 33397691]; MCMBP (IntAct/BioGRID) [PMID 27880917]; MFAP1 (BioGRID) [PMID 33397691]; MISP (BioGRID) [PMID 33397691]; MPP7 (BioGRID) [PMID 33397691]; MRE11 (BioGRID) [PMID 33397691]; MSN (BioGRID) [PMID 33397691]; MUC13 (BioGRID) [PMID 33397691]; MYBBP1A (BioGRID) [PMID 33397691]; MYH9 (BioGRID) [PMID 33397691]; MYOF (BioGRID) [PMID 33397691]; MYPN (BioGRID) [PMID 33397691]; NACA (BioGRID) [PMID 33397691]; NAP1L1 (BioGRID) [PMID 33397691]; NAP1L4 (BioGRID) [PMID 33397691]; NASP (BioGRID) [PMID 33397691]; NBR1 (BioGRID) [PMID 33397691]; NCAPH (BioGRID) [PMID 33397691].
PHLPP1 interacts with NEDD4 (BioGRID) [PMID 34638419]; NEFL (IntAct) [PMID 23455924]; NES (BioGRID) [PMID 33397691]; NHERF1 (IntAct/BioGRID) [PMID 21804599]; NHERF2 (IntAct/BioGRID) [PMID 19615732, 27880917, 33961781]; NUCKS1 (BioGRID) [PMID 33397691]; NUDC (IntAct/BioGRID) [PMID 27880917, 33397691]; NUDCD3 (IntAct/BioGRID) [PMID 27880917]; NUFIP2 (BioGRID) [PMID 33397691]; NUP214 (BioGRID) [PMID 33397691]; NUP98 (BioGRID) [PMID 33397691]; OLR1 (BioGRID) [PMID 33397691]; PA2G4 (BioGRID) [PMID 33397691]; PCM1 (BioGRID) [PMID 33397691]; PCNP (BioGRID) [PMID 33397691]; PDAP1 (BioGRID) [PMID 33397691]; PDLIM7 (BioGRID) [PMID 33397691]; PFN1 (BioGRID) [PMID 33397691]; PHLPP2 (IntAct/BioGRID) [PMID 19615732, 27880917]; PIH1D1 (BioGRID) [PMID 33397691]; PKM (BioGRID) [PMID 33397691]; PLA2G4A (BioGRID) [PMID 33397691]; PLEC (BioGRID) [PMID 33397691]; PLEKHA5 (BioGRID) [PMID 33397691]; PLK1 (BioGRID) [PMID 33397691].
PHLPP1 interacts with PMEPA1 (BioGRID) [PMID 34638419]; POLH (BioGRID) [PMID 33397691]; POLR2A (BioGRID) [PMID 33397691]; PPP2R1A (IntAct/BioGRID) [PMID 27880917]; PPP2R2A (IntAct/BioGRID) [PMID 27880917]; PPP5C (IntAct/BioGRID) [PMID 19615732]; PRKCB (IntAct) [PMID 18162466]; PRKDC (BioGRID) [PMID 33397691]; PRPF8 (BioGRID) [PMID 33397691]; PRPS2 (BioGRID) [PMID 33961781]; PRRC2C (BioGRID) [PMID 33397691]; PTEN (IntAct) [PMID 21804599]; PTK2B (IntAct) [PMID 31413325]; RAI14 (BioGRID) [PMID 33397691]; RANBP2 (BioGRID) [PMID 33397691]; RANBP3 (BioGRID) [PMID 33397691]; RANGAP1 (BioGRID) [PMID 33397691]; RAPGEF6 (BioGRID) [PMID 33397691]; RAPH1 (BioGRID) [PMID 33397691]; RARS1 (BioGRID) [PMID 33397691]; RBM10 (BioGRID) [PMID 33397691]; RBM15 (IntAct/BioGRID) [PMID 19615732, 27880917]; RBM26 (BioGRID) [PMID 33397691]; RBM27 (BioGRID) [PMID 33397691]; RET (BioGRID) [PMID 33397691].
PHLPP1 interacts with RFPL2 (IntAct/BioGRID) [PMID 26186194, 28514442, 33961781]; ROBO1 (BioGRID) [PMID 33397691]; RPAP3 (IntAct/BioGRID) [PMID 27880917, 33397691]; RPL24 (BioGRID) [PMID 33397691]; RPL3 (BioGRID) [PMID 33397691]; RPS11 (BioGRID) [PMID 33397691]; RPS26 (BioGRID) [PMID 33397691]; RPS27 (BioGRID) [PMID 33397691]; RPS6 (BioGRID) [PMID 33397691]; RPS6KB1 (IntAct) [PMID 21986499]; RRBP1 (BioGRID) [PMID 33397691]; RTN4 (BioGRID) [PMID 33397691]; RUVBL1 (BioGRID) [PMID 33397691]; S100A6 (BioGRID) [PMID 33397691]; SCRIB (IntAct/BioGRID) [PMID 19615732, 21701506, 24145035, 33397691, 33961781]; SEC16A (BioGRID) [PMID 33397691]; SF1 (BioGRID) [PMID 33397691]; SF3B1 (BioGRID) [PMID 33397691]; SF3B2 (BioGRID) [PMID 33397691]; SH2D4A (BioGRID) [PMID 33397691]; SHTN1 (BioGRID) [PMID 33397691]; SIN3B (BioGRID) [PMID 33397691]; SKP2 (IntAct/BioGRID) [PMID 28514442]; SLC1A5 (BioGRID) [PMID 33397691]; SLC30A1 (BioGRID) [PMID 33397691].
PHLPP1 interacts with SLC3A2 (BioGRID) [PMID 33397691]; SLC4A7 (BioGRID) [PMID 33397691]; SLC7A5 (BioGRID) [PMID 33397691]; SLK (BioGRID) [PMID 33397691]; SMC4 (BioGRID) [PMID 33397691]; SND1 (BioGRID) [PMID 33397691]; SNRNP200 (BioGRID) [PMID 33397691]; SNRPA1 (BioGRID) [PMID 33397691]; SNW1 (BioGRID) [PMID 33397691]; SNX1 (BioGRID) [PMID 33397691]; SNX27 (IntAct/BioGRID) [PMID 19615732, 33397691, 34315543]; SNX6 (BioGRID) [PMID 22939629]; SPAG5 (BioGRID) [PMID 33397691]; SPDL1 (BioGRID) [PMID 33397691]; SPTAN1 (BioGRID) [PMID 33397691]; SQSTM1 (BioGRID) [PMID 33397691]; SRP68 (BioGRID) [PMID 33397691]; STAT3 (BioGRID) [PMID 33397691]; STEEP1 (BioGRID) [PMID 33397691]; STK38 (BioGRID) [PMID 33397691]; STUB1 (BioGRID) [PMID 24145035]; SUGP1 (BioGRID) [PMID 33397691]; SUGT1 (IntAct/BioGRID) [PMID 19615732, 23440515, 24145035, 27880917, 28696259, 33397691]; SUMO1 (BioGRID) [PMID 33397691]; SWAP70 (BioGRID) [PMID 33397691].
PHLPP1 interacts with SYNM (BioGRID) [PMID 33397691]; TAGLN2 (BioGRID) [PMID 33397691]; TANC1 (BioGRID) [PMID 33397691]; TBC1D7 (BioGRID) [PMID 30143532]; TCOF1 (BioGRID) [PMID 33397691]; TFRC (BioGRID) [PMID 33397691]; TJP1 (BioGRID) [PMID 33397691]; TLN1 (BioGRID) [PMID 33397691]; TNKS1BP1 (BioGRID) [PMID 33397691]; TPR (BioGRID) [PMID 33397691]; TPX2 (BioGRID) [PMID 33397691]; TRIM11 (BioGRID) [PMID 31719797, 34767673]; TRIM25 (BioGRID) [PMID 29117863]; TRIM67 (BioGRID) [PMID 36215168]; TUBA1A (BioGRID) [PMID 33397691]; TUBA4A (BioGRID) [PMID 33397691]; TUBB4B (BioGRID) [PMID 33397691]; TXNL1 (BioGRID) [PMID 33397691]; UBAP2 (BioGRID) [PMID 33397691]; UBAP2L (BioGRID) [PMID 33397691]; UNC45A (BioGRID) [PMID 33397691]; USP1 (IntAct/BioGRID) [PMID 19615732, 22426999, 24145035, 27463890, 27880917, 28514442 and 2 more]; USP10 (BioGRID) [PMID 33397691]; USP12 (IntAct/BioGRID) [PMID 19615732, 24145035, 25216524, 27880917]; USP15 (BioGRID) [PMID 33397691].
PHLPP1 interacts with USP46 (IntAct/BioGRID) [PMID 19615732, 22391563, 24145035, 26186194, 27880917, 28514442 and 2 more]; VANGL1 (BioGRID) [PMID 33397691]; VCPIP1 (BioGRID) [PMID 33397691]; VIRMA (BioGRID) [PMID 29507755]; WARS1 (BioGRID) [PMID 33397691]; WDR20 (IntAct/BioGRID) [PMID 19615732, 25216524, 27880917, 33397691, 33961781]; WDR48 (IntAct/BioGRID) [PMID 19615732, 24145035, 25216524, 27463890, 27880917, 33397691]; XRN1 (BioGRID) [PMID 33397691]; ZBTB33 (BioGRID) [PMID 33397691]; ZC3H15 (BioGRID) [PMID 33397691]; ZC3HAV1 (BioGRID) [PMID 33397691]; ZDBF2 (BioGRID) [PMID 33397691]; ZNF318 (BioGRID) [PMID 33397691].
PHLPP1 is in a complex with AKT1 (CORUM) [PMID 27097374]; FANCD2 (CORUM) [PMID 27097374]; FANCI (CORUM) [PMID 27097374]; PHLPP2 (CORUM) [PMID 27097374]; USP1 (CORUM) [PMID 27097374]; WDR48 (CORUM) [PMID 27097374].